Organism: Homo sapiens
Source: Enrichr library DisGeNET
Set type: genes associated with a disease
Resource: https://www.disgenet.org

Genes (39):
- ADRB2 (adrenoceptor beta 2)
- AGT (angiotensinogen)
- AIP (AHR interacting HSP90 co-chaperone)
- BMPR1A (bone morphogenetic protein receptor type 1A)
- BSND (barttin CLCNK type accessory subunit beta)
- CACNA1D (calcium voltage-gated channel subunit alpha1 D)
- CACNA1S (calcium voltage-gated channel subunit alpha1 S)
- CDH23 (cadherin related 23)
- CLCNKA (chloride voltage-gated channel Ka)
- CLCNKB (chloride voltage-gated channel Kb)
- COL3A1 (collagen type III alpha 1 chain)
- COL5A1 (collagen type V alpha 1 chain)
- CTNS (cystinosin, lysosomal cystine transporter)
- CYP11B1 (cytochrome P450 family 11 subfamily B member 1)
- CYP17A1 (cytochrome P450 family 17 subfamily A member 1)
- FXYD2 (FXYD domain containing ion transport regulator 2)
- HSD11B2 (hydroxysteroid 11-beta dehydrogenase 2)
- INS (insulin)
- KCNJ1 (potassium inwardly rectifying channel subfamily J member 1)
- KCNJ10 (potassium inwardly rectifying channel subfamily J member 10)
- KCNJ5 (potassium inwardly rectifying channel subfamily J member 5)
- MAGED2 (MAGE family member D2)
- NPPB (natriuretic peptide B)
- NR3C1 (nuclear receptor subfamily 3 group C member 1)
- OCRL (OCRL inositol polyphosphate-5-phosphatase)
- POMC (proopiomelanocortin)
- SCN4A (sodium voltage-gated channel alpha subunit 4)
- SCNN1B (sodium channel epithelial 1 subunit beta)
- SCNN1G (sodium channel epithelial 1 subunit gamma)
- SLC12A1 (solute carrier family 12 member 1)
- SLC12A3 (solute carrier family 12 member 3)
- SLC26A3 (solute carrier family 26 member 3)
- SLC26A7 (solute carrier family 26 member 7)
- SLC2A2 (solute carrier family 2 member 2)
- SLC4A1 (solute carrier family 4 member 1 (Diego blood group))
- SMAD4 (SMAD family member 4)
- SST (somatostatin)
- TP53 (tumor protein p53)
- USP8 (ubiquitin specific peptidase 8)

Gene list: Hypokalemia
